left atrium
Homo sapiens, Harmonizome dataset TISSUES Text-mining Tissue Protein Expression Evidence Scores

The left atrium receives oxygenated blood back from the lungs and pumps it down into the left ventricle for relatively high-pressure delivery to the body. (BRENDA Tissue and Enzyme Source Ontology, BTO_0001702)

Set type: tissue
Association: protein-tissue associations from automated text-mining of biomedical literature
Measurement: association by text-mining

Genes (373):
NPPA, PCLAF, NPPB, ACE, CRP, REN, ALB, TNNT2, AFG2A, SERPINC1, AVP, AHSP, C18orf54, KCNA5, KNG1, PLN, DAND5, TNNI3, RPIA, UBR5, PAAF1, F2, EDN1, ADRB1, GJA5,
CALCA, ADM, ETV3, KCNQ1, OPN3, DNAH8, GJA1, PLAT, IL6, MYH7, TERF2, OR13C4, PF4, PPBP, ADRB2, VWF, KCNJ2, RARS1, MLX, MYH6, PITX2, NOTCH1, OR10X1, UCN2, PIK3C2A,
GAR1, KCNJ3, TIMP1, MYBPC3, SOD2, MMP9, PRAC1, SELP, COLQ, RALA, ADORA1, CHRM2, CA5B, CYP11B2, KCNJ4, TBX1, GAP43, WRNIP1, F3, SCN5A, CDK5RAP1, CPB1, PHGDH, INS, THBD,
PDZK1IP1, KCNJ5, ACSL1, PDE4A, KCNE1, MMP2, EFS, HCN4, PLAA, GUCY2C, NPR1, KCNB2, PRSS30P, EDNRA, JKAMP, FOXO4, TIMP4, KAT2B, NOS3, TH, UCN, CASQ1, OR10T2, CASQ2, LIMS1,
MSTO1, DUOXA1, F5, FBXO17, ADA, ERG, WT1, TAC1, NPR3, CHAT, KCNA4, PNMT, EQTN, FUT2, MEGF9, CCN2, MYL1, CACNA1C, IPPK, ACHE, LRRC25, PTH, LAX1, MNAT1, KCNJ11,
SLC8A1, NPY, SARS1, OR5K1, IGLV2-14, DNAJC5, SHOX2, USO1, SMUG1, TTN, BMP10, ADCY2, SRR, AGTR1, CILK1, MMP1, RAC3, RAC1, SERPINF2, CMA1, C5AR1, CAT, PDSS1, TFPI, PTGDS,
PRKAR1A, SAMD8, TNF, CACNB1, TP53INP1, KCNG1, HLA-DOB, FBXL15, YME1L1, NR3C2, LSS, MSL2, SERPINE1, KCNA2, ADO, FGD1, TRIP10, ERAS, OR4F29, BRINP3, COX6A2, OR10R2, CFH, PRM3, SHD,
CNTN3, PEX12, ADRB3, EDN2, ITPR2, KCNJ13, HSPB3, PDE5A, ESCO1, ATP2C1, GJC1, LBR, MB, RHOV, MME, HTRA2, ATP10A, ADCYAP1, CST3, ALLC, TBXAS1, TIMP2, RYR2, FGF23, FAT1,
ADAMTS18, TPRG1L, GAPDH, OR10K1, SPTBN1, RSPH1, F9, RYR1, ADRA1D, TES, ARHGEF16, HTR3A, EHF, PTGIR, COX10, TBK1, BCHE, AMH, GLS, NPTXR, GNB1, IGLV9-49, TENM2, KCNA6, HCN2,
SMOX, PIDD1, KCND3, UNC45B, CACNB2, CAST, SIX5, PIGP, RGS6, ACTC1, MASP1, F8, DERA, IFT122, TRIM25, CORIN, CD1C, AHSA1, MYL2, KLHL27, SERPIND1, S100A1, ACKR5, ADM2, AGT,
ENPEP, PTH1R, KCNIP2, STN1, AIRE, MINK1, TTC34, CCNA2, OR3A1, SLC22A20P, FAM131C, GLS2, CACNA1S, HTR1D, ADRA1A, RGS18, VIP, SELENBP1, FBLN1, ZNF185, SCPEP1, NKX6-2, CACNA1H, PRRC2A, BANP,
LPXN, TTR, MYSM1, PROC, PRB3, MPO, PPP1R12A, DBH, CD34, CSAD, NAP1L2, LVRN, NANP, SEMA3D, CACNA2D2, MMP14, EDN3, CYREN, MYOZ1, MRI1, CS, TBXA2R, GATA4, FTL, UCN3,
EFNA3, SPATA21, IARS1, LGALS3, NPPC, FTH1, KCNN1, MAPT, CACNA1G, KCNH2, IGLV5-48, ADD1, GFRA2, QSOX1, ABR, PTCH1, CD40LG, GAGE12F, IFI44, CALB2, SLC25A16, NQO1, EXOC2, DECR1, KAT8,
TPGS2, DNAI1, RGS5, BET1, HTR1B, SYCP3, MIB2, MYOG, ODC1, OXTR, SRA1, IDS, FBL, TGFB1, GSN, ZBTB48, ATP2A2, GCG, ACE2, KCNN3, DNTT, SLC25A1, APOH, MAVS, FBN1,
PRKAG2, RYR3, HRH2, ANXA6, CNR1, FXYD5, MEF2A, RGS2, COL3A1, RGS4, PTGIS, KCNJ8, RASA1, APP, RXRA, HBA1, HBA2, CD2, MIR21, PTPN1, PIK3CA, SCN10A, ISL1
